# succinic semialdehyde dehydrogenase deficiency

Organism: Homo sapiens
Source: DISEASES (Jensen lab), knowledge channel; confidence from 1 to 5

A gamma-amino butyric acid metabolism disorder that is characterized by a deficiency of succinic semialdehyde dehydrogenase resulting in elevated levels of gamma-hydroxybutyric acid.

Genes annotated directly (1):
- ALDH5A1 (aldehyde dehydrogenase 5 family member A1): confidence 5, MedlinePlus

Identifier: DOID:0060175
Synonyms: 4-hydroxybutyric aciduria; 4-hydroxybutyricaciduria; GABA metabolic defect; gamma-hydroxybutyric acidemia; gamma-hydroxybutyric aciduria; SSADH
Parent terms: is a gamma-amino butyric acid metabolism disorder; is a Developmental Disabilities; is a amino acid metabolic disorder
